# Bovine papillomavirus type 1

Organism: Homo sapiens
Source: Harmonizome dataset Virus MINT Protein-Virus Interactions
Set type: virus
Association: protein-virus associations from curated protein interaction studies
Measurement: association by literature curation

Genes (27):
- ATP6V0C (ATPase H+ transporting V0 subunit c)
- BRD4 (bromodomain containing 4)
- CEBPA (CCAAT enhancer binding protein alpha)
- CEBPB (CCAAT enhancer binding protein beta)
- DLG1 (discs large MAGUK scaffold protein 1)
- EP300 (EP300 lysine acetyltransferase)
- FBLN1 (fibulin 1)
- GPS2 (G protein pathway suppressor 2)
- GTF2B (general transcription factor IIB)
- MAGI1 (membrane associated guanylate kinase, WW and PDZ domain containing 1)
- NAP1L1 (nucleosome assembly protein 1 like 1)
- PDGFRB (platelet derived growth factor receptor beta)
- PIAS1 (protein inhibitor of activated STAT 1)
- PIAS2 (protein inhibitor of activated STAT 2)
- PXN (paxillin)
- RANBP2 (RAN binding protein 2)
- RCN2 (reticulocalbin 2)
- RPA1 (replication protein A1)
- SMARCB1 (SWI/SNF related BAF chromatin remodeling complex subunit B1)
- SMN1 (survival of motor neuron 1, telomeric)
- SUMO1 (small ubiquitin like modifier 1)
- SUMO2 (small ubiquitin like modifier 2)
- TAF1 (TATA-box binding protein associated factor 1)
- TAF6 (TATA-box binding protein associated factor 6)
- TBP (TATA-box binding protein)
- UBE2I (ubiquitin conjugating enzyme E2 I)
- UBE3A (ubiquitin protein ligase E3A)
